Set: Meralgia paresthetica
Species: Homo sapiens
Database: Enrichr library Rare Diseases AutoRIF ARCHS4 Predictions
Set type: genes associated with a disease
Resource: https://amp.pharm.mssm.edu/geneshot/

Genes (200):
CDC42BPB, GRINA, ATN1, PLEKHM2, UPF1, MAP7D1, ASPNAT, AGAP2, SDF4, GPR107, FBXL16, NOMO2, PRKAR1B, SYN1, MPRIP, APP, TAOK2, SCAF1, FAM168B, RAB5B, MINK1, P4HB, BCL2L2, TMEM151B, DKK3,
ARL8A, PHYHIP, KCNJ9, DGCR2, KCTD2, PPP3R1, DLG4, PRRC2A, ZDHHC5, CPLX2, DNAJC6, ADGRB2, PIP5K1C, NAPA, IDS, SMG5, KIF1A, LYNX1, CTIF, SKI, RAB35, THRA, ABR, NCDN, YWHAH,
TMEM127, LASP1, CALM3, PRNP, SH3BP5L, MAP4, ARHGEF25, STX1B, SLC12A5, KDM5C, PKD1, NDST1, HPCAL4, DYNC1H1, HCN2, TBC1D9B, AGPAT3, SEPTIN5, SPOCK1, SNPH, ADAM11, CMTR1, INF2, GANAB, TMEM184B,
PI4KA, DNAJC5, NACC2, SBF1, DNM1, CAMTA2, SLC6A17, SREBF2, NCS1, DCTN1, SPTAN1, LGI3, ATXN7L3, ATXN2L, PPP1R9B, ZC3H7B, GABBR1, MAPRE3, ANKRD52, TLE5, DENND5A, TOM1L2, ISY1-RAB43, CADM3, GNB1,
ADD1, ANAPC2, CLIP2, TEF, ARHGEF11, DNAJB2, NPTN, RAB5C, NFE2L1, IGSF8, YWHAG, GAS7, PPP1R12C, TMBIM1, CAMK2A, MAPKAPK2, KCNC3, MTURN, CIC, ARHGAP35, AP2M1, TFE3, WBP2, PACSIN1, SLC39A7,
MAPK8IP3, ZER1, ARF3, ACAP3, RALGDS, MICAL2, BRSK1, ATRN, ATP2A2, CLSTN3, SPTBN4, FURIN, IQSEC1, GIT1, CHMP4B, GSK3A, PTPN23, IQSEC2, SPTBN1, SEC61A1, TMEM63B, PCDHGC5, NOMO1, AK5, GDI1,
SIRPA, MAP3K10, TPCN1, NUCB1, MTSS2, PICALM, ATP1A3, PNPLA6, PRKACA, ARHGEF2, TNPO2, AGAP3, MAP1A, BAG6, PPP2R5B, STXBP1, ITPK1, KIF5A, NGEF, SNAP25, KLC2, RP5-1187M17.10, RAB11FIP5, ABCA2, ILRUN,
SUPT6H, DAB2IP, PTPA, TOLLIP, TUBB4A, PPP2R2C, FAM168A, SLC17A7, SYN2, SPRYD3, RUSC2, SLC25A23, CAMKK2, ATP2B2, TPPP, AP2B1, CNTNAP1, FAIM2, CLPTM1, CAPNS1, LAMP1, GRIN1, HDLBP, KIAA0513, RIMS3
